Set: CARTILAGE
Species: Homo sapiens
Database: Enrichr library TISSUES Curated 2025
Set type: genes or proteins expressed in a tissue or cell type
Resource: https://tissues.jensenlab.org/Search

Genes (58):
- LURAP1L (leucine rich adaptor protein 1 like)
- BHLHE40 (basic helix-loop-helix family member e40)
- USP38 (ubiquitin specific peptidase 38)
- FARP1 (FERM, ARH/RhoGEF and pleckstrin domain protein 1)
- CEP295 (centrosomal protein 295)
- ZSCAN30 (zinc finger and SCAN domain containing 30)
- LUM (lumican)
- ZNF511 (zinc finger protein 511)
- CHI3L1 (chitinase 3 like 1)
- SYVN1 (synoviolin 1)
- FN1 (fibronectin 1)
- CHI3L2 (chitinase 3 like 2)
- COL9A2 (collagen type IX alpha 2 chain)
- CLEC3A (C-type lectin domain family 3 member A)
- HAPLN1 (hyaluronan and proteoglycan link protein 1)
- AHCYL1 (adenosylhomocysteinase like 1)
- UBE2D3 (ubiquitin conjugating enzyme E2 D3)
- SLC2A3 (solute carrier family 2 member 3)
- FEM1C (fem-1 homolog C)
- ARL5B (ARF like GTPase 5B)
- GDF5 (growth differentiation factor 5)
- TNNC1 (troponin C1, slow skeletal and cardiac type)
- FGFRL1 (fibroblast growth factor receptor like 1)
- ADAM17 (ADAM metallopeptidase domain 17)
- COL27A1 (collagen type XXVII alpha 1 chain)
- CD109 (CD109 molecule)
- ZNF883 (zinc finger protein 883)
- COL24A1 (collagen type XXIV alpha 1 chain)
- CRTAC1 (cartilage acidic protein 1)
- PAPSS2 (3'-phosphoadenosine 5'-phosphosulfate synthase 2)
- ALDH1L2 (aldehyde dehydrogenase 1 family member L2)
- CCN2 (cellular communication network factor 2)
- SLC2A1 (solute carrier family 2 member 1)
- ACAN (aggrecan)
- CUL9 (cullin 9)
- COL9A3 (collagen type IX alpha 3 chain)
- CD44 (CD44 molecule (IN blood group))
- PIEZO2 (piezo type mechanosensitive ion channel component 2)
- MINDY4 (MINDY lysine 48 deubiquitinase 4)
- HSPA5 (heat shock protein family A (Hsp70) member 5)
- ITGA10 (integrin subunit alpha 10)
- COL22A1 (collagen type XXII alpha 1 chain)
- GREM1 (gremlin 1, DAN family BMP antagonist)
- MATN3 (matrilin 3)
- ASPN (asporin)
- TTC19 (tetratricopeptide repeat domain 19)
- SLC2A9 (solute carrier family 2 member 9)
- CALCR (calcitonin receptor)
- CILP (cartilage intermediate layer protein)
- HTRA1 (HtrA serine peptidase 1)
- EPYC (epiphycan)
- CUL4B (cullin 4B)
- NANOS2 (nanos C2HC-type zinc finger 2)
- ZFP37 (ZFP37 zinc finger protein)
- PRKCSH (PRKCSH beta subunit of glucosidase II)
- COL11A2 (collagen type XI alpha 2 chain)
- SERPINH1 (serpin family H member 1)
- COMP (cartilage oligomeric matrix protein)
